Organism: Homo sapiens
Source: ChEA3 tissue library, muscle
Content: genes co-expressed with the factor in samples of this tissue

Co-expressed genes (300):
ZNF829, ZNF101, ZNF490, METTL2B, NEDD4, SLC35E3, RP11-111M22.2, HYKK, LRRC57, GTPBP10, CA5A, USP37, ZNF766, NKAP, FAM221A, ZNF430, ZNF527, ZNF674, SPN, CTB-134H23.3, TCF23, ZNF713, USP8, CTRC, CFAP74,
ACBD7, MRPS17P1, ZNF347, AC110926.4, PDE12, ZNF200, GFOD2, WDR31, ZNF891, NOL9, NCMAP, ZNF562, ZNF426, ZBTB8B, ZNF26, ZNF70, TSPAN10, MTO1, OR7D2, ZNF506, ZC3H12D, CMSS1, ZNF793, OLA1P2, CTCFL,
CCL22, PLPP2, KIR3DX1, GPALPP1, KIF6, MPLKIP, C15orf40, ZBTB8A, SSTR2, ZNF675, YWHAQP5, ZRANB3, PEX26, NPFFR1, MTCO1P25, TSLIG3C, METTL8, AFG2A, HINFP, RP11-307A17.2, DNTTIP2, RP11-551L14.4, CEACAM22P, ZNF557, ZNF665,
MARVELD3, SHPRH, NFX1, GPR82, GFI1B, RP11-286N22.8, ZNF169, RASEF, PPP5D1P, GABPB2, SLC5A5, ZNF583, LAIR1, CATSPERG, TSEN2, MORN3, SPINK9, IDO2, RNFT2, TAF8, SLC27A5, SPIB, ALG11, GYG2P1, ZNF620,
C2orf81, RP11-47I22.4, CYP4F8, EFCAB11, DISP2, RP11-809N15.3, POLN, NIBAN3, CHST6, MYO15A, RPS6KA5, SCLY, KIN, RP5-1000K24.2, SIGLEC10, NANOG, FRRS1L, ZNF383, TYW5, MCF2L2, RP11-44F14.1, TMEM236, HCAR1, P2RX5-TAX1BP3, ZFP14,
HELB, RP1-76C18.1, TMEM192, ZNF619, ZKSCAN3, FCRL2, RBM28, NWD1, ATP9B, RP11-169L17.3, HAP1, SACK1F, IKZF3, SLC19A4P, SPIRE2, CACNA1A, NANOGP1, SLFN12L, ZNF8, ZNF19, C9orf85, ATP6V0A2, DFFB, AC008072.1, ZNF382,
EYS, CCDC30, CDC20B, DZANK1, RPAP2, RP11-58E21.1, SLC26A8, SLC25A16, PLEKHD1, SH2D3A, SLC37A2, MCM9, CYP3A5, EIF4E, LRRC74B, EFCAB3, CDKL5, CA5B, ADAMTSL3, DNAAF1, ZNF431, SLC13A5, FAM228B, SFT2D2, CCDC150,
KIAA1328, ZNF791, TEX9, ZNF549, LINC02898, SLC14A2, LRRTM4, PNLIPRP1, CCR4, MMS22L, ADH4, RP11-15G8.1, ZNF429, TTC16, NOPCHAP1, NAPG, AC016712.1, LAT2, HERC2P8, TRAPPC2, HERC2P5, TRPM3, RP11-9J18.1, ORC4, ITK,
OLA1P3, BCL2L14, FBXO27, TTC39B, MTAP, PDE6A, GTF2IP7, HAUS3, C2CD3, GSTO2, C12orf43, IGSF6, C12orf76, ALG9, WNT9B, RP11-455G16.1, CRYBB2P1, TMEM105, SEC14L6, AFG1L, CCDC125, AC073065.3, FERRY3, LRTOMT, PUS7L,
RP11-339B9.1, PIK3C3, DLEU1, ZNF440, KCTD19, RP11-10O17.1, C4orf36, SFXN2, SPP2, ALPK1, PYHIN1, XPNPEP3, FAM227A, MAPKAPK5, AGO3, MYT1L, KPNA5, ZBTB25, SLC60A2, ZNF225, BEND2, TCAF2, ZNF483, FRK, SULT1B1,
CEP76, AL023806.1, ZNF716, FSIP2, ZNF788P, REDIC1, ZNF556, FBXW10, RDH16, WDPCP, UGT1A1, C12orf60, ZNF765, KYNU, ZNF493, KLRD1, RP11-1016B18.1, MACROD2, PAAF1, ZNF445, FAM106A, WHAMMP3, RP11-124L9.2, ARSG, NME7,
FAM241A, CNOT2, RP11-74M13.4, SAG, RP11-226E21.4, RP11-586D19.1, CTD-2026D20.3, ASB3, GLB1L3, MOBP, SPATA6L, TMEM212, XRCC2, IL40, TRUB2, LILRA2, RILPL2, CEP89, ODF2L, ZNF717, RP11-624J6.2, UNC80, GLIPR1L2, C4BPB, PRRG4

Transcription factor: GMEB1 (glucocorticoid modulatory element binding protein 1)
